# PMC4196925-pone.0109760.s005.xlsx-Supp Table 1 Genes In Immune mo-TBX21 Mod TBX21

Organism: Homo sapiens
Source: Enrichr library Rummagene transcription factors
Set type: gene sets mined from supplementary tables of open-access papers
Resource: https://rummagene.com/

Genes (85):
AUTS2, HEATR9, SH2D2A, TBX21, JAKMIP2, NCR1, GNPTAB, LLGL2, FASLG, OSBPL5, PRSS23, HOPX, SLAMF7, RGS9, PRF1, MIB2, GZMH, RASSF1, PPP2R2B, KLRD1, NCALD, PTGDR, MNDA, DLG5, TGFBR3,
ENPP5, DTHD1, POFUT4, TOGARAM2, RUNX3, SSX2IP, LGR6, PLEKHF1, TOX, NMUR1, LCN12, CLDND2, FCRL6, NPC1, S1PR5, PDGFD, CTSW, MMP23B, PODN, MATK, CACNA2D2, SAMD3, PTCH1, SOX13, ERBB2,
ITPRIPL1, AJM1, PHLDB2, NKG7, CHST12, TTC38, ABHD17A, ST8SIA6, ABCB1, ADGRG1, ENPP4, TSEN54, F2R, PYHIN1, UAP1, PRR5L, GZMB, GZMA, SYTL2, NFATC2, MVD, ELOVL6, ARPC5L, NCAM1, MYBL1,
CD247, LIM2, PDZD4, AKAP5, TBC1D31, IL2RB, SBK1, ADGRG5, PAFAH2, SLC4A4

Study: PMC4196925
